# negative regulation of calcium-dependent ATPase activity

Organism: Gallus gallus
Source: Gene Ontology annotations
Aspect: biological process
Evidence codes: IMP mutant phenotype

Any process that stops, prevents or reduces the frequency, rate or extent of calcium-dependent ATPase activity.

Genes annotated directly (1):
- CALD1 (caldesmon 1): involved in, IMP PMID:8925441

Identifier: GO:1903611
Synonyms: down regulation of calcium-dependent ATPase activity; down-regulation of calcium-dependent ATPase activity; downregulation of calcium-dependent ATPase activity
Parent terms: is a negative regulation of ATP-dependent activity
